GO term: negative regulation of macroautophagy
Species: Bos taurus
Database: Gene Ontology annotations
Description: Any process that stops, prevents, or reduces the frequency, rate or extent of macroautophagy.
Identifier: GO:0016242
Synonyms: down regulation of macroautophagy; down-regulation of macroautophagy; downregulation of macroautophagy; negative regulation of starvation-induced autophagy
Parent terms: is a negative regulation of autophagy; is a regulation of macroautophagy
Regulates: negatively regulates macroautophagy
Child terms with annotated genes: negative regulation of autophagosome maturation (4); negative regulation of mitophagy (2); negative regulation of autophagosome assembly (7); negative regulation of aggrephagy (1)
Aspect: biological process
Evidence codes: IEA electronic annotation

Genes annotated directly: involved in, IEA (7):
SMCR8, USP36, LZTS1, LRRK2, QSOX1, NRBP2, EGFR

Further genes annotated to more specific terms (10):
- CLEC16A (C-type lectin domain containing 16A)
- FBXL4 (F-box and leucine rich repeat protein 4)
- FEZ1 (fasciculation and elongation protein zeta 1)
- FEZ2 (fasciculation and elongation protein zeta 2)
- HDAC6 (histone deacetylase 6)
- MTM1 (myotubularin 1)
- PHF23 (PHD finger protein 23)
- PPTC7 (protein phosphatase targeting COQ7)
- TMEM39A (transmembrane protein 39A)
- UBQLN4 (ubiquilin 4)
